# Charcot-Marie-Tooth disease type 1B

Organism: Homo sapiens
Source: Alliance of Genome Resources disease annotations
Evidence codes: IAGP association of genotype and phenotype; IEA electronic annotation

A Charcot-Marie-Tooth disease type 1 that has material basis in heterozygous mutation in the gene encoding myelin protein zero (MPZ).

Associated genes (1):
- MPZ (myelin protein zero): implicated via orthology, IEA based on Mpz (Mmu) | implicated, IAGP

Identifier: DOID:0110152
Synonyms: Charcot-Marie-Tooth disease, autosomal dominant, with focally folded myelin sheaths, type 1B; Charcot-Marie-Tooth disease, demyelinating, type 1B; Charcot-Marie-Tooth disease, slow nerve conduction type, linked to Duffy; Charcot-Marie-Tooth disease, type 1B, with focally folded myelin sheaths; Charcot-Marie-Tooth disease, type IB; Charcot Marie Tooth neuropathy, type 1B
Parent terms: is a Charcot-Marie-Tooth disease type 1; is a autosomal dominant disease
